Organism: Gallus gallus
Source: miEAA, miRBase Seed family mature

microRNAs (1):
gga-miR-12228-5p

microRNA set: AGGGGGG
